# regulation of membrane depolarization

Organism: Homo sapiens
Source: Harmonizome dataset GO Biological Process Annotations 2023
Set type: biological process
Association: gene-biological process associations from curated gene annotations
Measurement: association by literature curation

Any process that modulates the rate, frequency or extent of membrane depolarization. Membrane depolarization is the process in which membrane potential changes in the depolarizing direction from the resting potential, usually from negative to positive. (Gene Ontology, GO_0003254)

Genes (21):
- RANGRF (RAN guanine nucleotide release factor)
- SCN5A (sodium voltage-gated channel alpha subunit 5)
- HCN2 (hyperpolarization activated cyclic nucleotide gated potassium and sodium channel 2)
- CAMK2D (calcium/calmodulin dependent protein kinase II delta)
- HCN4 (hyperpolarization activated cyclic nucleotide gated potassium channel 4)
- SCN3B (sodium voltage-gated channel beta subunit 3)
- SMAD7 (SMAD family member 7)
- PTPN3 (protein tyrosine phosphatase non-receptor type 3)
- GPD1L (glycerol-3-phosphate dehydrogenase 1 like)
- FHL1 (four and a half LIM domains 1)
- SCN2B (sodium voltage-gated channel beta subunit 2)
- LRRK2 (leucine rich repeat kinase 2)
- GJA5 (gap junction protein alpha 5)
- NEDD4L (NEDD4 like E3 ubiquitin protein ligase)
- SCN1B (sodium voltage-gated channel beta subunit 1)
- TBX5 (T-box transcription factor 5)
- CAV3 (caveolin 3)
- HCN3 (hyperpolarization activated cyclic nucleotide gated potassium channel 3)
- ABCD1 (ATP binding cassette subfamily D member 1)
- SCN10A (sodium voltage-gated channel alpha subunit 10)
- HCN1 (hyperpolarization activated cyclic nucleotide gated potassium channel 1)

Link: http://amigo.geneontology.org/amigo/term/GO_0003254
